Organism: Homo sapiens
Source: CellMarker 2.0
Tissue: Lymph
Condition: High-grade serous ovarian cancer

Marker genes (2):
- TOX2 (TOX high mobility group box family member 2): review (PMID 33963000)
- CD200 (CD200 molecule): review (PMID 33963000)

Cell type: T helper(Th) cell, Lymph, High-grade serous ovarian cancer
Papers: Single-cell Profiles and Prognostic Impact of Tumor-Infiltrating Lymphocytes Coexpressing CD39, CD103, and PD-7 in Ovarian Cancer. Clinical cancer research : an official journal of the American Association for 2021 (PMID 33963000)
